GO term: Nem1-Spo7 phosphatase complex
Species: Xenopus tropicalis
Database: Gene Ontology annotations
Description: A protein serine/threonine phosphatase complex that is involved in nuclear envelope organization, and contains proteins known in budding yeast as Nem1p and Spo7p.
Identifier: GO:0071595
Parent terms: is a protein serine/threonine phosphatase complex; is a membrane protein complex; part of nuclear outer membrane-endoplasmic reticulum membrane network
Aspect: cellular component
Evidence codes: IBA biological aspect of ancestor; IEA electronic annotation; ISS sequence or structural similarity

Genes annotated directly (2):
- ctdnep1 (CTD nuclear envelope phosphatase 1): part of, ISS
- cnep1r1 (CTD nuclear envelope phosphatase 1 regulatory subunit 1): part of, IEA; ISS; IBA
